Organism: Homo sapiens
Source: miEAA, miRTarBase mature

microRNAs (25):
- hsa-miR-1245b-5p
- hsa-miR-1277-5p
- hsa-miR-142-5p
- hsa-miR-190a-3p
- hsa-miR-29a-5p
- hsa-miR-3142
- hsa-miR-340-5p
- hsa-miR-3922-5p
- hsa-miR-3924
- hsa-miR-410-3p
- hsa-miR-4474-5p
- hsa-miR-4490
- hsa-miR-4672
- hsa-miR-4774-5p
- hsa-miR-4775
- hsa-miR-4789-5p
- hsa-miR-5011-5p
- hsa-miR-515-5p
- hsa-miR-519d-5p
- hsa-miR-519e-5p
- hsa-miR-5590-3p
- hsa-miR-5695
- hsa-miR-590-3p
- hsa-miR-6083
- hsa-miR-6768-5p

microRNA set: SLC24A2
